Organism: Mus musculus
Source: MSigDB 2026.2.Mm, Mammalian Phenotype Ontology

Members (30):
Brca1, Nbn, Htt, Adamts9, Pik3c3, Mesp1, Tfap2c, Nusap1, Tjp2, Bmpr2, Axin1, Hsp90b1, Wnt3, Cdc42, Hnf1b, Pprc1, Ext1, Flrt3, Paxip1, Pten, Brk1, Gins1, Smad1, Arc, Pofut2,
Acvr1, Ptpmt1, Uba3, Ptpn11, Esrrb

Gene set: MP_DISORGANIZED_EMBRYONIC_TISSUE
a lack of the regular arrangement of any embryonic tissues
Exact source: MP:0003988
